Organism: Homo sapiens
Source: Harmonizome dataset Biocarta Pathways
Set type: pathway
Association: protein-pathway associations from curated pathways
Measurement: association by literature curation

Genes (55):
ELK1, MAP2K1, FOS, PIK3CA, PRKCA, CAMK2B, PRKCB, ASAP1, PPP3CA, HLA-DRA, RAF1, ASAP2, ZAP70, PTPN7, CD3E, CD247, PLCG1, NFKBIA, ARHGAP6, MAPK8, LAT, CHN1, JUN, PTPRC, MAP2K4,
NCF2, ARFGAP1, TRB, GRB2, HRAS, TRA, MAP3K1, VAV1, ARHGAP1, PPP3CC, NFATC1, RAC1, CD3D, CD4, HLA-DRB1, ARAP1, PPP3CB, PIK3R1, FYN, LCK, ARHGAP4, CD3G, RELA, ARAP2, SOS1,
ARFGAP3, MAPK3, RALBP1, ARHGAP5, SHC1

Gene set: t cell receptor signaling pathway
A series of molecular signals initiated by the cross-linking of an antigen receptor on a T cell. (Gene Ontology, GO_0050852)
Link: http://cgap.nci.nih.gov/Pathways/BioCarta/h_tcrPathway
